# optic eminence mesenchyme

Organism: Mus musculus
Source: Alliance of Genome Resources curated wild-type expression
Aspect: anatomical structure

Genes expressed here (2):
- Cdh11 (cadherin 11): (TS14, RNA in situ) PMID:7750650
- Twist1 (twist basic helix-loop-helix transcription factor 1): (TS13, RNA in situ) PMID:8573722

Identifier: EMAPA:16324
Parent terms: is a eye mesenchyme; part of optic eminence
